# TG(18:1(9Z)/18:1(9Z)/20:3n6)

Organism: Homo sapiens
Source: Harmonizome dataset HMDB Metabolites of Enzymes
Set type: metabolite
Association: protein-metabolite associations by manual literature curation
Measurement: association by literature curation

Genes (34):
MOGAT1, CPT1B, PNPLA3, APOA5, LIPE, APOB, PNPLA4, CEL, CPT2, APOE, APOA4, LPL, CES1, DGAT1, CD36, PNLIPRP2, APOC3, LIPC, PLB1, CETP, PNLIP, MGLL, CPT1A, MOGAT3, PNLIPRP1,
MOGAT2, APOA1, DGAT2, SLC27A1, LIPG, LIPA, P4HB, LIPF, MTTP

Link: http://www.hmdb.ca/metabolites/HMDB49909
